Organism: Homo sapiens
Source: DisGeNET, all sources
Class: Disease or Syndrome

Score 0.3 or more (1):
POMC

Score 0.1 to 0.3 (56):
AIF1, KANK1, AP4M1, COL4A1, AP4S1, ADD3, CTNNB1, GAD1, PDHA1, SPR, ATP1A3, CA8, CACNA1D, DCC, DNASE1L3, GP1BA, GP1BB, HPGD, IDH1, IDH2, IDUA, IL6, ITGA2, ITGA2B, ITGB3,
MECP2, MIPEP, PMM2, PROC, PTPN11, RAD51, SCN4A, SLC6A3, SLCO2A1, SMARCB1, SPAST, TNF, VLDLR, ST3GAL5, AIP, NTN1, DNAL4, TUBB4A, ZNF292, MED13L, AUTS2, MECR, OTUD6B, ATP8A2, UGT1A1,
RNF125, IRF2BPL, GPR101, WDR81, CD109, TUBB2B

Score below 0.1, mostly text-mined (184):
APOE, PPP1R2C, IL1B, ABL1, CAT, EPO, F5, GCH1, IGF1, IL10, IL18, MTHFR, CASP3, CRP, CSF3, DNMT3B, GFAP, IL1A, CXCL8, IL17A, MBL2, TNFRSF11B, PTH, MSC, TOMM40,
ACSM1, CIMT, ACHE, ADCY5, ADM, ADRB2, AGRP, ALB, ALPP, XIAP, ARSA, ARSD, ATHS, BCL2, BCL6, BDNF, BGLAP, BTF3P11, CD40LG, CLDN4, CTLA4, CTSL, CYP3A4, CYP24A1, DDC,
DMD, EFNA5, ESR1, F2, FGR, MTOR, GDF10, GMDS, GPX1, GPX4, GSR, HAL, HDAC2, NRG1, HPRT1, HSPB1, HSPB2, IGFBP3, IGFBP7, IL1RN, IL2, IL4, ITGAX, LEP, LRP2,
LTA, MARCKS, MAFD2, MAGEA3, MMP2, MOCS2, MRC1, MT-CO1, MT-CO2, MYD88, NEB, NOS1, NOS2, NOS3, NOTCH1, SERPINE1, PAK3, PCNA, PGR, PIK3CA, PIK3CB, PIK3CD, PIK3CG, PLP1, PLXNB1,
PRH1, PRH2, PTGS1, PTGS2, RENBP, RFX2, SCN8A, SCT, CCL18, SELENOP, SFPQ, SIAH2, SLC1A2, SLPI, SOAT1, SOD2, SPP1, TFAP4, TGFA, TGFB2, TLR4, TTN, TTR, VEGFA, BEST1,
TUBA1A, PAX8, CXCR4, EOS, LAP, KDM5C, TKTL1, CAVIN2, HSPB3, SPAG9, ARTN, ATG5, GDF15, MLEC, OLIG2, ATG7, PROCR, DURS1, AP4B1, CCL27, MCF2L, AP4E1, ATRNL1, WIPI2, PDLIM3,
EIF3K, REPIN1, RMC1, SOST, GAL, APH1A, RIN2, ATG16L1, NAT10, ABCB10P1, DUSP22, TIGAR, SLC12A5, DMRT3, MMEL1, STN1, PIF1, ASRGL1, GRIN3A, DCD, TDRD9, ACSM2A, SLCO6A1, SEPTIN10, RBM33,
HYLS1, NANOS2, GSTK1, MIR124-1, MIR210, MIAT, PLF, OCLN, MTCO2P12

Disease: Cerebral Palsy
UMLS: C0007789
